Organism: Homo sapiens
Source: Human Phenotype Ontology gene annotations

Genes in whose patients this phenotype was looked for and not seen (2):
- GUCY2C (guanylate cyclase 2C): intestinal obstruction in the newborn due to guanylate cyclase 2C deficiency (OMIM:614665, 0/15)
- NEK10 (NIMA related kinase 10): ciliary dyskinesia, primary, 44 (OMIM:618781, 0/5)

Phenotype: Abnormal sweat electrolytes
Identifier: HP:0040128
Parent terms: is a Abnormal sweat homeostasis
